Organism: Sus scrofa
Source: Gene Ontology annotations
Aspect: molecular function
Evidence codes: IEA electronic annotation

Genes annotated directly (1):
- MANEA (mannosidase endo-alpha): enables, IEA

GO term: glycoprotein endo-alpha-1,2-mannosidase activity
Catalysis of the hydrolysis of the terminal alpha-glucosyl-(1,3)-mannosyl unit from Glc-Man(9)-(GlcNAc)(2) oligosaccharide component of the glycoprotein produced in the Golgi membrane.
Identifier: GO:0004569
Parent terms: is a alpha-mannosidase activity
